# carbamoyl phosphate synthetase I deficiency disease

Organism: Rattus norvegicus
Source: Rat Genome Database disease ontology annotations
Evidence codes: ISO sequence orthology; ISS sequence or structural similarity

A urea cycle disorder that involves accumulation of ammonia in the blood.

Genes annotated directly (2):
- Cps1 (carbamoyl-phosphate synthase 1): ISO from OMIM; ISO from ClinVar PMID:10471838; ISO from CTD PMID:17310273; 2 more
- Abca3 (ATP binding cassette subfamily A member 3): ISO from ClinVar PMID:24871971

Identifier: DOID:9280
Synonyms: Carbamoyl Phosphate Synthase (Ammonia) Deficiency Disease; carbamoyl phosphate synthase 1 deficiency; carbamoyl phosphate synthase 1 deficiency disease; Carbamoyl Phosphate Synthase 1 Deficiency Disease (Ornithine Carbamoyl Phosphate Deficiency); CARBAMOYL-PHOSPHATE SYNTHASE I DEFICIENCY; Carbamoyl-Phosphate Synthase I Deficiency Disease (Ornithine Carbamoyl Phosphate Deficiency)
Parent terms: is a autosomal recessive disease; is a mitochondrial metabolism disease; is a urea cycle disorder
